KLHL18 (Homo sapiens): relations recorded in MSigDB transcription factor motif sets

KLHL18 has its expression controlled by ATF4; CREB1; ELK1; MYOD1; RFX1; SP3; TAL1; TCF3; TCF4.